# oxidoreductase activity, acting on the CH-OH group of donors, oxygen as acceptor

Organism: Mus musculus
Source: Gene Ontology annotations
Aspect: molecular function
Evidence codes: IEA electronic annotation

Catalysis of an oxidation-reduction (redox) reaction in which a CH-OH group acts as a hydrogen or electron donor and reduces an oxygen molecule.

Genes annotated directly (1):
- Gulo (gulonolactone (L-) oxidase): enables, IEA

Further genes annotated to more specific terms (3):
Aldh3a2 Hao2 Hao1

Identifier: GO:0016899
Parent terms: is a oxidoreductase activity, acting on CH-OH group of donors
Child terms with annotated genes: D-arabinono-1,4-lactone oxidase activity (1); (S)-2-hydroxy-acid oxidase activity (2); long-chain-alcohol oxidase activity (1); alcohol oxidase activity (1); L-gulonolactone oxidase activity (1)
